Oceanobacillus iheyensis HTE831: curated Gene Ontology annotations
Source: UniProt-GOA
Evidence codes: ISS sequence or structural similarity

glycerol kinase activity (molecular function, GO:0004370)
- glpK (Glycerol kinase): enables, ISS

ribonucleoside triphosphate phosphatase activity (molecular function, GO:0017111)
- OB2237 (Probable inosine/xanthosine triphosphatase): enables, ISS

cell redox homeostasis (biological process, GO:0045454)
- OB1863 (Bacilliredoxin OB1863): involved in, ISS

glycerol metabolic process (biological process, GO:0006071)
- glpK: involved in, ISS
